Organism: Aspergillus nidulans FGSC A4
Source: Gene Ontology annotations
Aspect: biological process
Evidence codes: IBA biological aspect of ancestor; IEA electronic annotation

Genes annotated directly (3):
- ANIA_03812 (exosome non-catalytic core subunit SKI6): involved in, IBA; IEA
- ANIA_10406 (exosome non-catalytic core subunit RRP4): involved in, IEA
- ANIA_03657 (exosome catalytic subunit DIS3): involved in, IEA

Genes annotated directly: involved in, IBA (6):
- ANIA_00282 (uncharacterized protein)
- ANIA_02153 (3' exoribonuclease family protein)
- ANIA_03739 (protein snxA)
- ANIA_06111 (exosome non-catalytic core subunit RRP45)
- ANIA_06244 (exosome non-catalytic core subunit RRP42)
- ANIA_07665 (putative exosome complex subunit Rrp46)

Further genes annotated to more specific terms (4):
ANIA_00874 ANIA_01178 ANIA_01340 ANIA_01944

GO term: nuclear mRNA surveillance
A process that identifies and degrades defective or aberrant mRNAs within the nucleus.
Identifier: GO:0071028
Synonyms: nuclear aberrant mRNA catabolic process; nuclear mRNA quality control
Parent terms: is a nuclear-transcribed mRNA catabolic process; is a nuclear RNA surveillance
Child terms with annotated genes: nuclear mRNA surveillance of meiosis-specific transcripts (2); nuclear mRNA surveillance of spliceosomal pre-mRNA splicing (1); nuclear mRNA surveillance of mRNA 3'-end processing (3)
